Gene list: G2/M transition of mitotic cell cycle (GO:0000086)
Species: Saccharomyces cerevisiae
Database: YeastEnrichr library GO Biological Process 2018
Set type: genes annotated to a Gene Ontology biological process

Genes (26):
CAK1 CDC34 CDC4 CDC53 CLB1 CLB2 CLB3 CLB4 CLB5 CLB6 CLN1 CLN2 CLN3 HSL1 HSL7 MIH1 PIN4 RPD3 SCM3 SFI1 SIN3 SKP1 STH1 SWE1 ULP1
ZPR1
